# ficolin

Organism: Homo sapiens
Source: Harmonizome dataset GeneRIF Biological Term Annotations
Set type: biological term
Association: gene-biological term associations from literature-supported statements describing functions of genes
Measurement: association by literature curation

Genes (8):
AKT1 CRP FCN1 FCN2 FCN3 JUN PIK3CA PTX3
